TTLL10 (Homo sapiens): relations recorded in MSigDB transcription factor motif sets

TTLL10 has its expression controlled by ATF3; PAX2; TCF3.